GO term: tryptophan-tRNA ligase activity
Species: Xenopus tropicalis
Database: Gene Ontology annotations
Description: Catalysis of the reaction: ATP + L-tryptophan + tRNA(Trp) = AMP + diphosphate + L-tryptophanyl-tRNA(Trp).
Identifier: GO:0004830
Synonyms: tryptophanyl-tRNA synthetase activity
Parent terms: is a aminoacyl-tRNA ligase activity
Aspect: molecular function
Evidence codes: IBA biological aspect of ancestor; IEA electronic annotation

Genes annotated directly (2):
- wars1 (tryptophanyl-tRNA synthetase 1): enables, IEA; IBA
- wars2 (tryptophanyl tRNA synthetase 2, mitochondrial): enables, IEA; IBA
